# proteosome-associated autoinflammatory syndrome 5

Organism: Saccharomyces cerevisiae S288C
Source: Alliance of Genome Resources disease annotations
Evidence codes: IEA electronic annotation

A proteasome-associated autoinflammatory syndrome that is characterized by recurrent, polymorphic disseminated cutaneous rash with annular lesions, non-specific lymphocytic infiltration, fever, failure to thrive, persistent hepatosplenomegaly, emaciated face, long slender fingers, levated acute-phase reactants and microcytic anemia and that has material basis in homozygous mutation in the PSMB10 gene on chromosome 16q22.

Associated genes (1):
- PUP1 (proteasome core particle subunit beta 2): implicated via orthology, IEA based on PSMB10 (Hsa)

Identifier: DOID:0060919
Synonyms: PRAAS5; PROTEASOME-ASSOCIATED AUTOINFLAMMATORY SYNDROME 5
Parent terms: is a autosomal recessive disease; is a proteasome-associated autoinflammatory syndrome
